Transcription factor: NKX2-1 (NK2 homeobox 1)
Species: Homo sapiens
Database: ChEA3 tissue library, innate immunity
Content: genes co-expressed with the factor in samples of this tissue

Co-expressed genes (300):
RP11-348H3.4, RNF133, RP11-385M4.2, MTND4P7, UBQLN4P2, BMS1P11, MLPH, PTGER4P3, OR7E43P, CORO6, RP3-474G15.1, RBMY1A1, SAA1, THAP12P6, HMGN1P17, RBP4, DSTNP4, OR51E1, AC074290.1, RP11-560A7.1, RP11-378N18.1, SMCP, RP11-56P9.6, RP11-747H12.7, RP11-502M1.1,
AC037482.2, MARK2P10, TULP3P1, RP11-234P3.4, LARP1BP1, OR10Z1, RP11-489M13.2, SLC17A1, ELL2P3, PPATP2, PSG11, VDAC1P13, AC090954.5, RP11-490P13.2, TNP1, RP11-876F14.2, NCBP2L, RPL7AP69, RP11-278J20.2, MTND4P5, FABP5P14, RP1-281E18.1, AP000860.2, MTND6P20, PRR20C,
BOD1P1, RP11-340E6.1, RP11-160K17.1, AC083863.5, RP11-1058G23.1, SFTPC, OR8K4P, OR5M9, TFCP2L1, IGLC4, RP11-32B5.2, USP17L20, AP006294.2, RPS29P24, DEFB108E, ADAM21P1, RP11-56P9.10, RP11-68E19.1, RP11-432M8.15, CTB-14A14.1, OR13C9, CTD-2183H9.7, CTC-327F10.1, RP11-331O9.2, CT62,
OR2B4P, OR52E2, RP4-663N10.2, RP11-170L9.1, RPL37P25, MTCO3P18, USP17L18, MTCO3P28, KRT18P66, RPL21P12, RAC1P8, ABT1P1, ITIH2, SNRPGP20, RP11-844G16.1, MUC7, AC000362.1, AC006133.3, RP11-483E23.5, MTND1P4, RP13-359K18.1, RP4-640E24.1, KRT19P6, RP11-545J16.1, CTD-3057O21.1,
MTCYBP4, RP11-679I18.4, RPS19P6, CIMIP1, MTND6P25, AC008173.1, MTND1P31, RBMY1E, AC069157.1, XXYAC-YM21GA2.1, OR1L6, SNRPGP1, OR5V1, LRRC3C, RP11-51L5.4, KRTAP13-5P, KNOP1P2, OR10P1, OR7E115P, OR1B1, ANO2, RP11-326K13.2, PHB1P14, RP11-301M17.1, VN1R36P,
ARSFP1, NMBR, CRISP2, OR2W1, RP11-192B18.1, RP11-397K18.1, OR5AL2P, GLDN, OR5M7P, MIX23P2, OR4C15, RPS4XP12, AP000322.53, CH507-396I9.3, RP11-48L13.1, AC004854.5, RP1-20N18.4, RP11-500M10.1, RP11-20I6.1, GRAMD4P8, AC009091.1, CYB5AP5, AC009963.3, SLC25A5P9, AC090958.5,
GJA8, RP11-1166P10.6, ADIPOR1P1, RP11-369J21.13, RP1-223D17.1, SRRM1P2, CES1, RP11-95I19.1, RP11-73B2.6, KLHL10, CTD-2054H24.1, RP13-279N23.2, RP11-253M7.3, GJB5, WNT6, OR2B3, RP11-50O21.1, OR5H5P, CORO2A, CNGA2, ABCG8, CTD-2356P16.6, MTCO1P9, RP4-673D20.6, LY6G6C,
ACTR3BP6, RP11-644F5.17, RP11-740N7.3, RP11-332P22.2, CST12P, PRSS33, RP11-375D13.1, AC005077.5, PFN1P6, MTCO1P30, FKBP5, OR5F2P, GPA33, IGKV2OR2-7, IGKV2OR2-7D, RP13-225O21.5, AP002530.2, F11, KRTAP24-1, CHDH, MRPS17P3, RP11-64D22.5, OR2A14, CTD-2007F2.1, CWH43,
CYP7A1, AOC3, RPS26P52, SLC16A1P1, OR5H3P, RP5-1049N15.2, PGLYRP3, RP11-288C17.3, RP11-219H23.2, MTATP6P24, RP11-31H5.1, CYP2C61P, OR5BS1, KIF2B, OR5B3, H3-7, RAB28P2, AP006288.1, CFAP144P1, RP11-767C4.1, C1QB, OR4C16, CSH2, VENTXP2, GU182351.11,
AZGP1P2, SPACA1, TPD52L3, MME, RP4-591B8.3, OR7K1P, RP11-665E10.5, CYP2C56P, RP4-668E10.3, RPL5P34, AC016772.4, RP11-109E12.4, RP11-570J4.2, GJB4, MTND4P31, MGST1, SNRPCP5, SERPING1, OR6C65, SLC47A1, OR10C1, OR8K1, RP11-618I10.2, PAICSP7, LUZP4P1,
OR2A3P, OR4C1P, C19orf84, MSTN, RP11-158I9.1, PRR20A, PRR20B, PRR20D, PRR20E, QRSL1P1, RP5-965K10.3, EXOC3L2, RP11-611L7.2, PIP5K1P2, RPL17P19, OR2J4P, RP11-715F10.6, AC068279.3, SPMIP6, LHX3, PSMC1P8, LY6G6D, RP11-715F3.1, OR52M2P, SMR3B,
RP11-54D18.4, RP11-269M20.2, RP11-60C6.3, P2RY1, RP3-388M5.8, DHDH, RP11-728D14.6, ATP5F1AP4, KRT82, NUTF2P2, IQSEC3, OR1L8, CNNM4, RP11-81M19.1, RP11-123N4.4, FMNL2, SLC16A14P1, KLHL29, BUD31P2, RP11-967K21.2, SEPTIN14P1, RGL3, NIFKP6, RP11-350E12.4, AC016831.3
